Organism: Canis lupus familiaris
Source: Gene Ontology annotations
Aspect: biological process
Evidence codes: IBA biological aspect of ancestor; IEA electronic annotation

Genes annotated directly (1):
- CEP19 (centrosomal protein 19): involved in, IBA; IEA

GO term: trans-Golgi to periciliary membrane compartment transport
The directed movement of substances from the trans-Golgi network to the periciliary membrane compartment, the specialized region of the plasma membrane surrounding the base of the cilium including the ciliary pocket, via vesicle-mediated transport.
Identifier: GO:0097712
Parent terms: is a Golgi to plasma membrane transport; part of cilium assembly
